positive regulation of mitochondrial membrane potential
Homo sapiens, miEAA, miRPathDB GO Biological process mature

microRNAs (7):
- hsa-miR-125a-5p
- hsa-miR-126-3p
- hsa-miR-1296-5p
- hsa-miR-143-3p
- hsa-miR-184
- hsa-miR-29b-3p
- hsa-miR-708-5p
